HPO Gene-Disease Associations
Organism: Homo sapiens
Source: Harmonizome
Phenotype-causing gene mutations of human phenotypes from disease knowledgebases

hypoplasia of the lacrimal puncta: FGF10, FGFR2, FGFR3
  Underdevelopment of the lacrimal puncta. (Human Phenotype Ontology, HP_0007892)
abnormal mitochondrial shape: SLC25A3
  An anomaly in the surface contour of mitochondria. (Human Phenotype Ontology, HP_0012087)
mitochondrial encephalopathy: BCS1L
mesoaxial hand polydactyly: FGFR2, GLI3, HOXD13, MKKS, TWIST1
  The presence of a supernumerary finger (not a thumb) involving the third or fourth metacarpal with associated osseous syndactyly. (Human Phenotype Ontology, HP_0006159)
absent styloid process of ulna: COL2A1
absent first metatarsal: FGFR2, TWIST1
  A developmental defect characterized by the absence of the first metatarsal bone. (Human Phenotype Ontology, HP_0010104)
abnormal sweat homeostasis: CFTR, FUCA1, SCNN1A, SCNN1B
  An abnormality of the composition of sweat or the levels of its components. (Human Phenotype Ontology, HP_0040127)
congenital hemolytic anemia: CPOX, RMRP
low plasma citrulline: CPS1, OTC
  A decreased concentration of citrulline in the blood. (Human Phenotype Ontology, HP_0003572)
abnormality of copper homeostasis: ATP7B, SLC33A1
  An abnormal concentration of copper. (Human Phenotype Ontology, HP_0010836)
smooth muscle antibody positivity: CASP10, FAS, FASLG
  The presence in serum of antibodies against smooth muscle. (Human Phenotype Ontology, HP_0003262)
decreased activity of mitochondrial complex ii: ISCU, SDHA, SDHAF1
  A reduction in the activity of the mitochondrial respiratory chain complex II, which is part of the electron transport chain in mitochondria. (Human Phenotype Ontology, HP_0008314)
nodular corneal dystrophy: TGFBI
heinz body anemia: HBA1, HBB
  Anemia characterized by abnormal intracellular inclusions, composed of denatured hemoglobin, found on the membrane of red blood cells. (Human Phenotype Ontology, HP_0005511)
calcific aortic valve stenosis: GBA1
  A type of aortic valve stenosis associated with calcification of the aortic heart valve. (Human Phenotype Ontology, HP_0005173)
hypoplastic pulmonary veins: CRTAP
edema of the dorsum of hands: RBM8A
  An abnormal accumulation of fluid beneath the skin on the back of the hands. (Human Phenotype Ontology, HP_0007514)
aplasia/hypoplasia of the epiglottis: EIF4A3, GLI3, NEK1, PRRX1, SF3B4
  This term applies if the Epiglottis is absent or hypoplastic. (Human Phenotype Ontology, HP_0010565)
secondary hyperparathyroidism: CYP27B1, VDR
triangular nasal tip: ATRX
congenital muscular torticollis: COL6A1, COL6A2, COL6A3, GDF3, GDF6, MEOX1
  A congenital form of torticollis resulting from shortening of the sternocleidomastoid muscle and leading to a limited range of motion in both rotation and lateral bending. (Human Phenotype Ontology, HP_0005988)
increased hepatic glycogen content: PYGL
  An increase in the amount of glycogen stored in hepatocytes compared to normal. (Human Phenotype Ontology, HP_0006568)
short 3rd metacarpal: FLNA, LBR
  Short third metacarpal bone. (Human Phenotype Ontology, HP_0010041)
increased proportion of hla dr+ and cd57+ t cells: CASP10, FAS, FASLG
abnormality of the posterior pituitary: AVP, GLI2, OTX2, TBX3, TP63
  An abnormality of the neurohypophysis, which is also known as the posterior lobe of the hypophysis. (Human Phenotype Ontology, HP_0011751)
episodic peripheral neuropathy: FAH
decreased sensitivity to hypoxemia: ELP1
  Reduced tendency to respond to a reduced concentration of oxygen in the blood by increasing respiration. (Human Phenotype Ontology, HP_0005947)
aplasia cutis congenita over the scalp vertex: BMS1
  A developmental defect resulting in the congenital absence of skin on the scalp vertex, often just lateral to the midline. (Human Phenotype Ontology, HP_0004471)
pulmonary aterial intimal fibrosis: BMPR2
  Formation of excess fibrous connective tissue in the tunica intima (innermost layer) of arteries in the pulmonary circulation. (Human Phenotype Ontology, HP_0005312)
insulin-dependent but ketosis-resistant diabetes: SPINK1
  Ketosis-resistant diabetes is a synonym for type II diabetes. This term thus refers to a form of type II diabetes in which patients are dependent on insulin. (Human Phenotype Ontology, HP_0008205)
